GPR176 (Homo sapiens): relations recorded in curated interaction databases

GPR176 interacts with RAB11A (BioGRID) [PMID 37232246]; RAB25 (BioGRID) [PMID 37232246].